# NAD+-protein-histidine ADP-ribosyltransferase activity (GO:0140815)

Organism: Homo sapiens
Source: miEAA, GO Annotations indirect mature

microRNAs (78):
- hsa-miR-365a-5p
- hsa-miR-4775
- hsa-miR-4687-5p
- hsa-miR-21-5p
- hsa-miR-7-5p
- hsa-miR-6809-5p
- hsa-miR-302e
- hsa-miR-580-3p
- hsa-miR-128-3p
- hsa-miR-4451
- hsa-miR-130b-3p
- hsa-miR-3666
- hsa-miR-372-3p
- hsa-miR-302d-3p
- hsa-miR-484
- hsa-miR-454-3p
- hsa-miR-708-5p
- hsa-miR-6079
- hsa-miR-6077
- hsa-miR-619-3p
- hsa-miR-31-5p
- hsa-miR-3123
- hsa-miR-8073
- hsa-miR-577
- hsa-miR-7851-3p
- hsa-miR-4650-3p
- hsa-miR-6779-3p
- hsa-miR-519a-3p
- hsa-miR-335-5p
- hsa-miR-221-5p
- hsa-miR-129-2-3p
- hsa-miR-1229-5p
- hsa-miR-520c-3p
- hsa-miR-4670-3p
- hsa-miR-3128
- hsa-miR-1303
- hsa-miR-216b-5p
- hsa-miR-520e-3p
- hsa-miR-520a-3p
- hsa-miR-30b-5p
- hsa-miR-301b-3p
- hsa-miR-1225-5p
- hsa-miR-3529-5p
- hsa-miR-302b-3p
- hsa-miR-379-5p
- hsa-miR-519c-3p
- hsa-miR-373-3p
- hsa-miR-6770-5p
- hsa-miR-375-3p
- hsa-miR-223-3p
- hsa-miR-520d-3p
- hsa-miR-149-5p
- hsa-miR-1225-3p
- hsa-miR-302a-3p
- hsa-miR-4799-5p
- hsa-miR-129-1-3p
- hsa-miR-301a-3p
- hsa-miR-615-3p
- hsa-miR-4295
- hsa-let-7a-5p
- hsa-miR-519b-3p
- hsa-miR-3925-5p
- hsa-miR-339-5p
- hsa-miR-93-3p
- hsa-miR-302c-3p
- hsa-miR-1253
- hsa-miR-555
- hsa-miR-365b-5p
- hsa-miR-3189-3p
- hsa-miR-4536-5p
- hsa-miR-4475
- hsa-miR-125b-5p
- hsa-miR-4696
- hsa-miR-130a-3p
- hsa-miR-874-3p
- hsa-miR-520b-3p
- hsa-miR-1301-3p
- hsa-miR-193b-3p
